Organism: Caenorhabditis elegans
Source: Alliance of Genome Resources disease annotations
Evidence codes: IEA electronic annotation

Associated genes (1):
- smc-3 (Structural maintenance of chromosomes protein 3): implicated via orthology, IEA based on SMC3 (Dme), SMC3 (Hsa), Smc3 (Mmu)

Disease: Cornelia de Lange syndrome 3
A Cornelia de Lange syndrome that has material basis in heterozygous mutation in the SMC3 gene on chromosome 10q25.2.
Identifier: DOID:0080507
Synonyms: CDLS3; Cornelia De Lange syndrome 3 with or without midline brain defects; SMC3-RELATED CONDITION
Parent terms: is a autosomal dominant disease; is a Cornelia de Lange syndrome
